# ribonuclease P activity

Organism: Dictyostelium discoideum
Source: Gene Ontology annotations
Aspect: molecular function
Evidence codes: IBA biological aspect of ancestor; IDA direct assay; IEA electronic annotation; ISS sequence or structural similarity

Catalysis of the endonucleolytic cleavage of RNA, removing 5' extra nucleotides from tRNA precursor.

Genes annotated directly (7):
- pop1 (RNase MRP protein subunit): contributes to, IBA | enables, ISS
- DDB_G0288027 (hypothetical protein): enables, IBA
- drpp20 (RNase MRP protein subunit): enables, IDA PMID:17611045
- pop4 (RNase MRP protein subunit): enables, IDA PMID:21087028
- drpp30 (RNase MRP protein subunit): enables, IDA PMID:17207566; IEA
- drpp40 (RNase MRP protein subunit): enables, IDA PMID:17611045
- pop5 (RNase MRP protein subunit): enables, IEA; ISS

Identifier: GO:0004526
Synonyms: RNase P; tRNA 5' leader endonuclease activity
Parent terms: is a tRNA-specific ribonuclease activity; is a RNA endonuclease activity producing 5'-phosphomonoesters, hydrolytic mechanism
